Organism: Homo sapiens
Source: miEAA, NPInter mature

microRNAs (79):
- hsa-miR-103a-2-5p
- hsa-miR-107
- hsa-miR-1265
- hsa-miR-141-3p
- hsa-miR-142-3p
- hsa-miR-152-3p
- hsa-miR-154-3p
- hsa-miR-15a-3p
- hsa-miR-15b-3p
- hsa-miR-16-1-3p
- hsa-miR-185-3p
- hsa-miR-186-3p
- hsa-miR-195-3p
- hsa-miR-199a-5p
- hsa-miR-199b-5p
- hsa-miR-200a-5p
- hsa-miR-200b-5p
- hsa-miR-202-3p
- hsa-miR-205-3p
- hsa-miR-2278
- hsa-miR-25-3p
- hsa-miR-27b-3p
- hsa-miR-29a-5p
- hsa-miR-29b-2-5p
- hsa-miR-3123
- hsa-miR-3130-3p
- hsa-miR-3139
- hsa-miR-3153
- hsa-miR-3184-3p
- hsa-miR-3187-3p
- hsa-miR-32-3p
- hsa-miR-340-5p
- hsa-miR-346
- hsa-miR-367-3p
- hsa-miR-377-3p
- hsa-miR-421
- hsa-miR-423-5p
- hsa-miR-424-3p
- hsa-miR-4270
- hsa-miR-4280
- hsa-miR-4291
- hsa-miR-4306
- hsa-miR-431-5p
- hsa-miR-4458
- hsa-miR-4500
- hsa-miR-485-3p
- hsa-miR-487a-3p
- hsa-miR-493-5p
- hsa-miR-497-3p
- hsa-miR-514a-3p
- hsa-miR-514b-3p
- hsa-miR-518d-3p
- hsa-miR-518e-3p
- hsa-miR-518f-3p
- hsa-miR-519a-3p
- hsa-miR-519b-3p
- hsa-miR-519c-3p
- hsa-miR-520c-3p
- hsa-miR-522-3p
- hsa-miR-523-3p
- hsa-miR-526a-5p
- hsa-miR-539-3p
- hsa-miR-5590-3p
- hsa-miR-561-3p
- hsa-miR-583
- hsa-miR-615-3p
- hsa-miR-644a
- hsa-miR-654-3p
- hsa-miR-660-5p
- hsa-miR-668-3p
- hsa-miR-6838-5p
- hsa-miR-6884-5p
- hsa-miR-7-2-3p
- hsa-miR-760
- hsa-miR-874-3p
- hsa-miR-892c-3p
- hsa-miR-92a-1-5p
- hsa-miR-96-5p
- hsa-miR-98-5p

microRNA set: PRKAB2
